# perifosine

Organism: Homo sapiens
Source: Harmonizome dataset GeneRIF Biological Term Annotations
Set type: biological term
Association: gene-biological term associations from literature-supported statements describing functions of genes
Measurement: association by literature curation

A phospholipid consisting of 1,1-dimethylpiperidinium-4-yl hydrogen phosphate in which the hydrogen is replaced by a stearyl (octadecyl) group. (Chemical Entities of Biological Interest Ontology, CHEBI_67272)

Genes (10):
CDC50A, MET, PRKAA1, EGFR, SP1, CASP3, MAPK8, TNFRSF10B, AKT1, CDKN1A
